microRNA set: HIST1H2BPS3
Species: Homo sapiens
Database: miEAA, NPInter mature

microRNAs (4):
- hsa-miR-6893-3p
- hsa-miR-129-5p
- hsa-miR-370-3p
- hsa-miR-378c
